Organism: Mus musculus
Source: Alliance of Genome Resources disease annotations
Evidence codes: IEA electronic annotation

Associated genes (1):
- Clcn6 (chloride channel, voltage-sensitive 6): implicated via orthology, IEA based on CLCN6 (Hsa)

Disease: neuronal ceroid lipofuscinosis 15
A neuronal ceroid lipofuscinosis that is characterized by severe global developmental delay apparent in infancy or early childhood and that has material basis in heterozygous mutation in the CLCN6 gene on chromosome 1p36.
Identifier: DOID:0061189
Synonyms: childhood-onset neurodegeneration with hypotonia, respiratory insufficiency and brain imaging abnormalities; CLCN6-related condition; CLN15; CONRIBA
Parent terms: is a autosomal dominant disease; is a respiratory failure; is a neuronal ceroid lipofuscinosis; is a eating disorder; is a Neurodevelopmental Disorders; is a Muscle Hypotonia
